# l-glutamate import

Organism: Homo sapiens
Source: Harmonizome dataset GO Biological Process Annotations 2015
Set type: biological process

The directed movement of L-glutamate, the L-enantiomer of the anion of 2-aminopentanedioic acid, into a cell or organelle. (Gene Ontology, GO_0051938)

Genes (7):
KCNJ10 CLN8 SLC1A1 SLC1A2 SLC17A7 HTT SLC1A3

Link: http://amigo.geneontology.org/amigo/term/GO:0051938
